Organism: Mus musculus
Source: Mouse Genome Informatics, Mammalian Phenotype annotations of single-gene genotypes

Genes whose perturbation gives this phenotype (3):
- Fbln5 (fibulin 5): Fbln5<tm1Eno>/Fbln5<tm1Eno> PMID:11805834; Fbln5<tm1Krc>/Fbln5<tm1Krc> PMID:11805835
- Egfr (epidermal growth factor receptor): Egfr<tm1Rdk>/Egfr<tm1Rdk> PMID:9205141
- Mmp14 (matrix metallopeptidase 14 (membrane-inserted)): Mmp14<tm1Hbh>/Mmp14<tm1Hbh> PMID:15739229

Further genes annotated to more specific terms (7):
- Bag6 (BCL2-associated athanogene 6)
- Celsr1 (cadherin, EGF LAG seven-pass G-type receptor 1)
- Lox (lysyl oxidase)
- Nfib (nuclear factor I/B)
- Nr3c1 (nuclear receptor subfamily 3, group C, member 1)
- Timp3 (tissue inhibitor of metalloproteinase 3)
- Vangl2 (VANGL planar cell polarity 2)

Phenotype: abnormal terminal bronchiole morphology
any structural anomaly of the last conducting structure of non-respiratory bronchioles; after this point, the airways have alveoli in their walls
Identifier: MP:0002268
Synonyms: abnormal terminal bronchioles morphology
Parent terms: is a abnormal bronchiole morphology
Child terms with annotated genes: dilated terminal bronchiole tube (4); abnormal branching involved in terminal bronchiole morphogenesis (7)
